Organism: Homo sapiens
Source: Harmonizome dataset Pathway Commons Protein-Protein Interactions
Set type: interacting protein
Association: protein-protein associations from low-throughput or high-throughput protein-protein interaction data
Measurement: association by data aggregation

Genes (510):
AAK1, ABCD3, ACACA, ACOX1, ACTN4, AGO1, AGO3, AHNAK, AIMP1, AIMP2, AKTIP, ALB, ALDH3A2, ALYREF, ANP32A, ANP32B, ANXA1, ANXA2, AP2A1, AP2B1, AP2M1, ARFGEF2, ARG1, ARNT, ASAH1,
ATP2A2, ATP5F1A, ATP5F1B, AURKA, AURKB, AZI2, BCAP31, BCLAF1, BMP2K, BYSL, C1QBP, CAD, CALCOCO2, CALR, CAMK1D, CAMK2D, CAMK2G, CAMKK2, CAPRIN1, CAPZA1, CAPZB, CAT, CAVIN1, CCT2, CCT3,
CCT4, CCT6A, CCT7, CDK3, CHCHD2, CHLSN, CHMP2A, CKAP4, CLTC, CMAS, COPA, COPB1, COPB2, COPE, CSE1L, CSNK2A1, CSNK2A2, CSNK2B, DAP3, DARS1, DCAF1, DCD, DDA1, DDB1, DDOST,
DDR1, DDX1, DDX20, DDX21, DDX3X, DDX5, DHX15, DHX57, DHX9, DLAT, DLST, DNAJC13, DSC1, DSG1, DSP, DYNC1H1, DYNC1I2, DYNC1LI1, DYNC1LI2, DYNLL1, ECPAS, EEF1A2, EEF1D, EEF1G, EEF2,
EFTUD2, EIF3A, EIF3B, EIF3C, EIF3CL, EIF3D, EIF3E, EIF3F, EIF3G, EIF3H, EIF3I, EIF3L, EIF3M, EIF4EBP3, EIF4G1, ELAVL1, ENO1, EPPK1, EPRS1, ERH, EWSR1, EXOSC10, EZR, FAF1, FAM120A,
FAM151B, FASN, FBXO22, FER, FLG2, FLII, FLNA, FLNB, FNTA, FUS, GAK, GANAB, GAPDH, GCN1, GEM, GEMIN4, GEMIN5, GNL3, GOLGB1, GPC4, GPRC5A, GRWD1, GSK3A, GSK3B, GSN,
GTF2I, GTF3C3, GYS1, H1-2, H1-3, H2AJ, H2BC15, H2BC21, H4C6, HACD3, HADHA, HADHB, HBA2, HDAC6, HMGB1, HNRNPA1, HNRNPA2B1, HNRNPA3, HNRNPAB, HNRNPC, HNRNPD, HNRNPF, HNRNPH1, HNRNPK, HNRNPL,
HNRNPM, HNRNPR, HNRNPU, HRNR, HSD17B4, HSP90AA1, HSP90AB1, HSP90B1, HSPA1B, HSPA4, HSPA5, HSPA6, HSPA8, HSPA9, HSPB1, HSPD1, HSPH1, IARS1, IDS, IGF2BP1, IGF2BP3, IKBKE, ILF2, ILF3, IPO7,
IQGAP1, ITCH, JUP, KARS1, KDM1A, KPNB1, KRT1, KRT10, KRT13, KRT14, KRT15, KRT16, KRT17, KRT18, KRT19, KRT2, KRT4, KRT5, KRT6A, KRT6B, KRT7, KRT77, KRT78, KRT8, KRT80,
KRT9, KTN1, LAMB2, LARP1, LARP4B, LARS1, LGALS3BP, LIMA1, LYZ, MAMDC2, MAP1B, MAP3K11, MAPK14, MAPK8, MARK2, MARK3, MARK4, MARS1, MDN1, MELK, MLEC, MRE11, MRPL12, MRPL17, MRPS22,
MRPS23, MRPS28, MRPS35, MSH6, MVP, MYH10, MYH9, MYL12A, MYL6, NAP1L1, NASP, NAT10, NONO, NOP2, NPM1, NQO2, NSUN2, NUAK1, NUCLEOLIN, NUMA1, OBSL1, PABPC1, PABPC4, PDIA4, PDPK1,
PGGT1B, PHB1, PIGK, PIM1, PKM, PKN1, PKN2, PLEC, POLDIP2, POLR1A, POLR1C, POLR2C, POLR2H, PPIA, PPL, PPP1CA, PPP1CB, PPP1CC, PRDX1, PRKAA1, PRKAA2, PRKAB1, PRKAB2, PRKACA, PRKAG1,
PRKAG2, PRKCA, PRKCD, PRKCSH, PRKDC, PRMT1, PRPF19, PRPF6, PRPF8, PSMA2, PSMA4, PSMA6, PSMA7, PSMB1, PSMB4, PSMC1, PSMC2, PSMC3, PSMC4, PSMC5, PSMC6, PSMD1, PSMD11, PSMD12, PSMD13,
PSMD2, PSMD3, PSMD4, PTK2B, PUF60, QARS, RACK1, RAN, RANBP2, RANGAP1, RARS1, RBBP7, RPL10, RPL10A, RPL11, RPL12, RPL13, RPL13A, RPL14, RPL15, RPL17, RPL18, RPL18A, RPL19, RPL22,
RPL23, RPL23A, RPL24, RPL27, RPL27A, RPL28, RPL29, RPL3, RPL30, RPL31, RPL32, RPL35A, RPL36, RPL37A, RPL4, RPL5, RPL6, RPL7, RPL7A, RPL8, RPLP0, RPLP1, RPLP2, RPN1, RPN2,
RPS10, RPS11, RPS12, RPS13, RPS14, RPS15A, RPS16, RPS18, RPS19, RPS2, RPS20, RPS21, RPS23, RPS24, RPS25, RPS26, RPS27, RPS27L, RPS28, RPS29, RPS3, RPS3A, RPS4X, RPS5, RPS6,
RPS6KA1, RPS6KA3, RPS6KA4, RPS6KA6, RPS7, RPS8, RPS9, RPSA, RRBP1, RTCB, RTRAF, RUVBL1, RUVBL2, S100A8, S100A9, SART3, SERBP1, SET, SF3A1, SF3B1, SF3B2, SF3B3, SF3B4, SFPQ, SGPL1,
SIK2, SIK3, SKIC3, SKIC8, SLC25A4, SMAD6, SMC4, SMURF2, SNRNP200, SNRNP70, SNRPD1, SNRPD2, SNRPD3, SPR, SPTAN1, SPTBN1, SQSTM1, SRP14, SRP9, SRPK1, STAU1, STK10, STK3, STK4, STRAP,
SUB1, SUPT4H1, SURF4, SYK, SYNCRIP, TANK, TBK1, TBKBP1, TCEAL1, TCP1, TFG, TGM3, THRAP3, TICAM2, TMED1, TMED10, TMED2, TMED7, TMED9, TNIK, TNK1, TNK2, TNPO1, TNRC6B, TP53BP1,
TPR, TRIM11, TRIM28, TSLIG3A, TSR1, TUBA1A, TUBA1B, TUBA1C, TUBA4A, TUBB, TUBB4B, UBA52, UBB, UBE2O, UBR4, UBR5, ULK3, UPF1, USP11, USP34, USP7, USP9X, VCP, WDR5, WWP1,
WWP2, XPO1, XRCC6, YBX1, YBX3, YWHAE, YWHAG, YWHAQ, YWHAZ, ZRANB2

Set: YBEY
ybeY metallopeptidase (putative).  (NCBI Entrez Gene Database, 54059)
Link: http://www.ncbi.nlm.nih.gov/gene/54059
